Organism: Homo sapiens
Source: Harmonizome dataset JASPAR Predicted Human Transcription Factor Targets 2025
Set type: transcription factor
Association: target gene-transcription factor associations predicted using known transcription factor binding site motifs
Measurement: association by computational motif search

Genes (916):
H4C15 H2BC4 KCNS3 THBS2 SERPINF2 NBPF6 PXDNL CRIPTO3 ADH7 PHLPP1 BANF2 ARMC3 KRTAP6-3 CNOT6 CAPN13 GEMIN4 ZSCAN16 MOGAT1 PCM1 OR4F17 OR2K2 OR5I1 FAAP24 CEP89 FAM110A
SNRNP27 POSTN PCDHA7 MAP4K5 TNFAIP6 CAV2 PCDHGB5 ZNF185 TOMM6 FRS3 OR10J5 ANTXR2 ALDH1L1 TRIM49D2 SLFNL1 PRKG2 TEX53 TLR8 DCDC1 OR2D2 COMMD2 H3C7 UTS2 MGAM OR7D2
TPD52 NANOS3 STK32B KRTAP5-11 ALG10B RBM15 SYNGAP1 BEND3 SSX4 KLRC4 HNRNPA1L2 SCGB1C2 GPX2 PNKD CDY1 PYROXD1 GARIN2 EIF3F VGLL1 CABS1 OR5AS1 OR5K3 RADX RRP8 TAS2R9
ARL8B TBC1D17 F2RL2 BUB1B-PAK6 CARD6 MYT1L SDCCAG8 GSTA3 AAK1 CNBD1 FER REELD1 FAM174A SPRR3 SLC31A1 FKBP15 WDR76 OR5L1 OR8G3 DSG4 SLCO1B1 GABARAPL2 ITPRID1 ZSCAN26 SNRPN
MRPS27 FCGBP RAD9B CACNA1D DCAF8 ARSH DCBLD1 GP2 GPR82 ZNF35 NUDT4B GALNT15 RBMXL2 DLST CATSPER2 MS4A3 CDH19 CHI3L2 PTPMT1 INSIG1 UTRN GSTA5 KRTAP19-6 OR6C70 DIDO1
ZNF440 TECRL RALYL FAM227A CBY1 INSYN2B CASD1 GPX6 TMOD4 BROX IGFL2 GZMH TAAR8 HSFY2 SLAMF7 RANBP17 ZNF623 CALHM6 LY6E VWF PINX1 OR2L5 SSB CLRN1 SREK1IP1
CCDC70 ARL17B EFCAB8 ZNF883 FKBP7 TLE6 WFDC10B CBR4 COA4 PAAF1 OR6K2 DSCAM STMN1 HEPHL1 SELENOP DMTF1 MYOM3 RBMS3 XPOT ARPC4-TTLL3 MGAM2 GYPE H2AL3 NCK2 MTPAP
NOBOX CCDC88C OR9Q1 KLRC2 A4GNT SLC35A2 S1PR1 FMO4 ATP13A4 MED12 SLC36A3 NOPCHAP1 OR8D2 DLC1 DEFB109B FCGR2C FCGR2B MRPS11 MRPL46 SRI STARD3NL PGK1 ATP7A RPS20 SPATA17
HID1 HIVEP2 KCNH8 HSD3B1 OR5M10 KRTAP5-7 NOL6 MIA3 TMEM144 STX3 CYP3A7-CYP3A51P SPANXA2 CLCA2 DNAJC24 PCNA NAXD CCNB2 CYP8B1 IFT43 RNF122 SLC16A7 LOXL1 ZFP69B PLD3 GEMIN5
HLA-DRB1 SF3B1 ASB9 METAP1 PKD2L2 ZKSCAN2 SLC25A15 ZNF561 POTEF RHOQ NDNF CRLF2 SOAT2 VN1R4 MAPRE2 USP33 MRPL36 POFUT3 GTF3C1 OPN1MW3 PTP4A1 CT45A8 CBX2 GARIN1B CRTAM
KLRC4-KLRK1 TRIR ZNF532 STRIP1 LRRC43 SLTM LIPM CDY2A ODAM KLRC3 TAS2R7 NDUFA9 AKAP3 CD55 PLK1 TGIF2LX TGIF2LY TIA1 RGPD8 ABCB1 KIF13A RSPH9 ERCC6 PRSS48 MMRN1
FOLR2 MOGAT2 MPV17 ZNF678 UMOD PMEL TAS2R20 SENP8 TTC39C EHF FMC1-LUC7L2 PYDC2 AREG CHMP2A CHIA CEBPZOS RXFP3 RAB40A ADAM2 IQCJ OR2B8 ZNF677 TRHDE SPACA9 CCDC121
ILK ALDH1A1 CDH10 SPDYE21 SPDYE5 TMLHE SMIM10L2B SHF DEPTOR BLZF1 NME7 ANKUB1 DEFB113 CLIP4 OR13C2 PTPRZ1 ITFG2 KRABD4 TIE1 ABHD5 CST7 LIMS3 NR1H4 OR11H2 MYRIP
WDR86 DAZ2 DAZ4 SGPP2 CEP170 OR10V1 CXCR6 PDE1A H3C13 TRPV1 PNKP LYRM7 EIF4EBP2 RSRC2 DDX49 SPRED1 CATSPERT WAS TTC1 CD84 FIP1L1 MFAP1 PRAMEF33 ELOB OR4C6
RPL36A BTK RPL36A-HNRNPH2 C4BPA MTRF1 GRIPAP1 FAM117B PPWD1 CENPK OR4S1 OR2T7 OR8H1 SPRR2D PCDHGC3 GIMAP5 FA2H LPAR4 YJU2 CD83 SPANXN1 CR2 SLC2A11 CD53 MRNIP MOCS2
LPGAT1 RGS7BP MOGAT3 STRADA SMAD1 CRELD2 CEP97 CCR3 GET1 SERPINE3 CDK11A CDK11B MASTL NCAPD2 RBBP5 HOXD9 LDLR STEAP1 PCDHA2 DEFA5 SHQ1 SLC35G3 ZNF439 COL4A1 OR2T5
TAAR6 ZNF275 FOXG1 PKHD1 GALNT18 DMD ABCE1 DBX1 SPATA31G1 PRPF38B NAALADL2 CD163 PCDHA6 IQCJ-SCHIP1 LINC02268 ATAD5 BIVM POGLUT2 BIVM-ERCC5 TRIM58 DEF8 FTSJ1 RPSA ZNF585A LMNTD1
IRAK1BP1 OR5B2 SLC13A3 ZNF491 LAPTM4A ZNF331 DCAF8L2 SPATA45 AKR1C1 TMEM191B ITGB5 ASGR2 MSANTD3-TMEFF1 GDF3 DTNA WDR45 FETUB KCNJ1 SMIM19 PDE6D RIMKLB SHROOM3 KIF20B BCO1 BCHE
JUP ZNF655 SIRPA CCDC18 OR8H2 DCAF8L1 MARCKSL1 SBDS TOX4 VMAC PIK3CG AP1S2 SCYGR7 TEX46 KDM1A NMD3 RBMX ARHGAP17 CCDC60 ANKDD1B MGAT4C FCF1 AREL1 ATM NPAT
CLIC5 SSU72L3 IL13RA1 PCDHB12 SEC24D OR12D2 OR8B2 DLX6 BMX OR10J1 PRR5L LRRC28 NTS GOLGB1 NDUFB7 PCDHB7 SERPING1 ODF1 ZNF575 WDR26 EIF4E2 SCN3A GASK1B ZSCAN2 CDH22
ZNF454 P3H2 TAS2R8 CR1 PLEKHM3 PMVK ANKRD30B CALU FAM135A PLEKHS1 NLRP9 CTSF TMEM50B PMPCB OR8U1 NDUFA5 TGIF2 EVX2 DCLRE1B OR1E2 PDK3 OR51F1 DEFB132 OR2T10 LILRB1
SLC22A5 ECEL1 FUNDC1 SLC26A4 ASB14 DHFR2 OR13C8 OR6C68 ATP10B ELMO2 ELMOD2 CHURC1-FNTB RBBP7 PPP1R2 CFHR4 SPACA5B ZFY TRARG1 EPN2 CMKLR1 PCMT1 HOXA7 CD48 CSNK1G3 SSX1
CELA2A ANKRD37 ZNG1B REG1B AASDHPPT PPP1R7 COX7C METTL3 DYDC2 RAET1E VSIG1 GREM2 BHMT2 DERA NFKBIB TPST2 GPR107 ERVV-1 CYB5R2 CLCN1 SEC14L2 SUV39H2 CCDC192 KHDC1 CR1L
LYPLA2 PRPF39 SETSIP SULT1C4 WDR49 DCK SLC10A5 MSR1 SPEM3 GABRA5 PRAMEF8 ABCB4 CPNE1 FAM81B LOXL4 LRP12 OR10G2 OVGP1 SLITRK4 RADIL NPRL2 GP6 OR4P4 SPINT1 ABCB11
SH2D3C PCSK1 IER5 LSMEM1 PRKD2 TRIM6-TRIM34 TMEM25 HHLA1 KRT40 BSCL2 PTRH2 LTF OR52D1 DCPS UGT2B10 OR5A2 TBC1D19 ATG4D OPALIN SPANXN4 MRAP2 DPY19L4 ZNF726 INSL6 ZNF761
TMEM126A MYH2 NDUFS1 EEF1B2 LIPI UBQLNL KRTAP1-4 BPNT1 AFAP1 NTNG2 SLC35D4 SLMAP IL25 OR13H1 OR10H2 GPR65 COL21A1 HLA-DOA NRAS ZC2HC1B GABRP CCDC54 CSNK2B CAB39L GJE1
FZD9 FCGR3B TCEAL6 TSPAN7 RBMXL3 CHMP4B CCKAR PCDHGA7 SETDB2 INPP1 KLHL4 GYG1 MED19 OR1N1 RPL23 BRIP1 TNFRSF19 ARL5B NSUN6 SPATA31D3 SPATA31D4 PCK1 NPY1R ZIM3 MOSPD3
PIP5KL1 LUC7L2 PDE11A ATP5MF-PTCD1 PTCD1 ATP5MF PRR5-ARHGAP8 ENAH HLTF PCDHB11 ADIPOR2 GLRX PLN H2AC20 NAALAD2 KHNYN CHRNA4 RXFP2 PDZK1 KCNA4 CAPN6 CXCL5 TMA7B TSLP POLR2K
CDK15 CDC42EP3 OR8B3 UQCRC2 SLC9A2 DDN STOML2 CYGB CSNK2A2IP HRNR HIPK1 HLA-DRB5 NUTM2G PPFIA2 OR5K2 COPB1 LAPTM5 STAU2 MEIOC PDE8B FNDC8 RAD51D PLSCR2 OLR1 SNX19
MAB21L2 CPAMD8 IFIT2 DDX53 SEC22B UPF3A SRSF9 NDRG1 SELENOS SERPINA3 NDUFAB1 OR7G1 CCDC169-SOHLH2 CDA OR51A7 TM4SF4 TMPRSS4 IDS RNPC3 OR10G3 TSPY10 EGFL6 PROC CHP2 TMEM272
RBM41 IFIT1B MESP2 DEFB126 NGLY1 FLAD1 NUTM2B NUTM2A NUTM2D DNASE1L3 KRTAP5-10 NME9 PCGF5 MOG CD5L DYNC1H1 KIAA1328 ALG6 CAPRIN2 OLFML3 ANTXRL TIMM23B COX7B SNPH PRPF38A
PCYT2 TTC5 TRABD2A LTBP4 RNF19A ETV6 GOLGA6L9 CFAP210 PHOSPHO2 POLR2M KRTAP20-2 ZSCAN5A TIMM23 PLEKHG7 TARS1 IL1B NMUR1 KHSRP PLPP6 CNOT3 CCDC172 EPYC CHAF1A SCN10A CPA4
SAP30BP TYR SERPINB11 TMEM260 FABP2 FAM184A NDUFS6 ZNHIT3 LYN COBLL1 TRAPPC3 MAP7D1 CD1E TBC1D3G DUT-AS1 DNAH5 NAA15 FYCO1 OR2L2 DNAJC9 PHF3 IQCF3 NDE1 CLEC4G NUBP2
PTGES3 BRCA2 ZAR1L NR2E3 LBHD1 DYNLT5 ATP1B1 GCLC VPS29 PJA2 SMPDL3A ZNF875 WASHC1 NR2F2 RPTN NSD1 FOS CFAP126 ZNF432 ZNF841 HOXA3 PPAN-P2RY11 RCAN1 OGFR CDS2
SESN3 PDPK1 CFHR3 DBNDD2 ASIC2 DUSP12 SUSD1 PXMP2 STAG3 SGK3 DUSP11 INHBC RSBN1L RHOH FOXD4L1 SLC6A9 RPS23 CRYAB REPS1 PCDHB15 PIGP TTC3 SCN8A HYCC1 KCNN4
CDH6 MCM10 ZNF624 UTP14A DCUN1D1 DLX1 ABHD8 WNT2 MS4A15 DEFA3 UGT1A8 RNPEPL1 C8B TP53BP1 SLC35G4 RPS12 IFIH1 GSTA4 PGAM5 SPRR5 GCA ARTN TMEM79 STARD10 KCNU1
SNX16 CFAP43 AP2A1 ZNF705G PLEKHB1 EMC8 COX4I1 SOD2 NUP155 ZC2HC1A UGT1A10 EXOSC8 CDC73 MTERF3 KATNIP CLDN25

Gene list: SOX14
SRY (sex determining region Y)-box 14. This intronless gene encodes a member of the SOX (SRY-related HMG-box) family of transcription factors involved in the regulation of embryonic development and in the determination of the cell fate. The encoded protein may act as a transcriptional regulator after forming a protein complex with other proteins. Mutations in this gene are suggested to be responsible for the limb defects associated with blepharophimosis, ptosis, epicanthus inversus syndrome (BPES) and Mobius syndrome. [provided by RefSeq, Jul 2008] (NCBI Entrez Gene Database, 8403)
Link: https://ncbi.nlm.nih.gov/gene/8403
